# insufficient

Organism: Homo sapiens
Source: Harmonizome dataset GeneRIF Biological Term Annotations
Set type: biological term
Association: gene-biological term associations from literature-supported statements describing functions of genes
Measurement: association by literature curation

Genes (156):
ABCA1, ABCB1, ABL1, ACE, ADAM10, AGTR1, AKT1, AR, ATP7B, B3GALT5, BCL2L11, BIRC2, BRCA2, C1QTNF5, C3, CA3, CAV3, CCL2, CD244, CD46, CD81, CDH1, CDKN2A, CFTR, CNN1,
CORIN, CTCF, DCC, DDIT3, DEFB4A, ELANE, ELAVL1, ELF1, ERBB2, ESR1, F12, F2R, FABP3, FAS, FCN1, FGA, FKBP5, FMO3, FOLR1, FOSL1, FOXO1, FTMT, FTO, GAD1, GAD2,
GATA1, GATA3, GHRL, GJB2, GLA, GSS, GSTM1, GSTT1, H2AC18, H2AX, HDAC1, HDAC6, HIF1A, HLA-A, HMOX1, HSP90B1, HSPA5, IDO1, IFN1@, IFNA1, IGF1, IGF2R, IGFALS, IL10, IL1A,
IL1RN, ITGB1, ITPR3, KEAP1, KMT2A, LHCGR, LORICRIN, LRPPRC, MAOA, MAPT, MASP2, MBL2, MECP2, MGMT, MT-ND4, MTHFR, MTOR, MYC, MYOD1, NAT1, NF1, NFKB1, NISCH, NOD1, NOD2,
NOS3, NPPB, NRAS, NTRK3, NUS1, OTUD7B, PAK1, PAX9, PEX1, PEX6, PIK3CA, PKP2, PLCG1, PLK4, PNP, PNPLA6, POR, PRDM1, PRF1, PRNP, PROK2, PROKR2, PTEN, PTGS2, PTPN22,
RAD51, RB1, RIPK2, RNF168, SCARB1, SERPINE1, SH2D1A, SH3GL1, SHBG, SLC2A4, SMN2, SPAST, SPINK5, SPRR1A, SRC, TAS2R38, TCOF1, TERT, TGFA, TGFB1, TLR4, TLR9, TNF, TOLLIP, TP53,
TP53AIP1, TRAF6, UCP1, VEGFA, VEGFB, VHL
